Organism: Homo sapiens
Source: ChEA3 tissue library, colon
Content: genes co-expressed with the factor in samples of this tissue

Co-expressed genes (300):
RP5-1014O16.1, RPL7AP13, HNRNPDLP1, KRTAP9-9, DUX4L4, DUX4L8, WBP1LP10, GRAMD4P1, FABP5P4, RP4-663N10.3, FAM166AP9, AC062016.1, RP11-796L2.1, PHKG1P4, RP11-404J24.1, RNASE12, RP11-510M2.8, DPRXP7, OR4K17, BNIP3P31, RP11-1094M14.1, RP11-587P21.1, DUX4L19, OR2G6, RP11-419C19.1,
OR2T27, RP11-480G3.1, XTBD1P1, FRMD8P1, RP11-261B23.1, RP11-478B11.2, RP3-352A20.1, PADI1, OR7E106P, CYP11B2, OR51L1, RP11-13L2.1, ENPP7P13, OR5H8, FAM90A23, PHB1P17, OR5AR1, C1orf185, PRAMEF4, HSPE1P12, ZNF114P1, PPP1R26P3, CT47A12, RP11-476I15.6, GPR78,
SAPCD2P1, AC073264.6, RP11-511I11.2, RP11-401G5.1, AC008069.2, HMGN2P39, RP11-621H8.2, USP17L18, REN, AC013269.5, RP11-804M7.2, REXO1L3P, ZNF734P, RP11-1281K21.9, RP5-905H7.10, RPS3AP1, RP11-432M8.7, FLYWCH1P1, RP11-101K23.1, RP11-63K6.5, RP11-583F24.3, CTA-292E10.7, KRT7, RP11-641A6.8, RP1-191J18.65,
OR4C1P, RP11-822E23.5, SPANXN5, RP11-529P9.1, RP11-363G10.3, KRT16P2, RP11-168J5.2, CTC-457E21.7, RP11-1437A8.2, RP11-56L13.6, SNRPEP8, RBM22P7, SEPTIN14P24, RP11-313I2.5, RIMBP3B, PRR23B, RP11-513D4.3, RP11-621H8.1, BMP15, RP11-347H15.6, DUX4L26, RP11-548K12.9, RP11-300I6.5, OR4R2P, RP11-683L23.6,
AC104772.1, RP11-613E4.5, MRPS33P4, DUX4L16, OR5L2, OR2AP1, RPSAP59, DRAXINP1, RP11-547M24.1, ABC9-43961700F1.1, KRT13, HNRNPCL3, RP11-573C10.1, OR10H5, MTCO1P51, RP11-529A4.5, AC018696.1, RPS21P1, OR2AO1P, CH17-53B9.4, BOD1P1, MTND2P7, CTD-2593A12.2, RP5-1168A5.1, GXYLT1P2,
FAM90A12, RP11-221H10.1, RP11-50O21.1, MYMK, RPL7P40, RP11-160C18.5, PADI3, DKK4, AKIRIN1P2, UROC1, OR4A19P, RP11-45P22.2, MED15P6, MTCO2P8, MTCO3P42, RP5-937E21.1, S100A14, CHRND, RP11-989E6.1, IGFL1P2, RP11-485B17.5, AL596220.1, RP11-1152B5.1, AC090018.1, RP1-225L15.1,
CRYGN, MRPS36P5, CTD-2008O4.1, CEP112, RP11-1081L13.3, CT476828.20, RP11-23B7.4, RP11-359P18.6, KCNJ5, OR6J1, MYH7B, TBXT, NELL2, BTG4, AC087762.1, RP11-630H24.3, RP11-1006G14.5, RP5-1108M17.5, KRT83, OR8K5, OPTC, CTD-2616J11.15, OR8B8, PTMAP5, TBC1D3P4,
PSG1, CICP19, ADAMTSL2, RP11-108B14.1, SMIM10, RP11-313E19.1, RP11-69M1.1, RP11-591L14.1, FAM218BP, ANO4, RP13-77O11.12, EN2, OR7E160P, ELOA3P, TNP1, RP1-107N3.1, LIMS4, SLC6A18, NOBOX, RP4-735N21.1, CD8B2, CALHM3, CEACAMP7, ERVMER34-1, REXO1L6P,
MUCL1, GS1-111G14.1, FLNB, NECTIN4, RASGRF1, FGF3, UBTFL7, RP11-552J9.1, PASD1, RP11-357J22.1, PWWP2AP1, GSX1, CTD-2269E23.4, GOT2P1, RP11-638L3.2, RP11-510P12.1, RP11-19J5.1, FER1L4, PPL, RP11-279E1.1, STRA6, SCN5A, MRGPRE, OR4Q2, DBH,
RP13-77O11.11, GPX5, OR5M3, WFDC9, MBD3L1, RP11-1137G4.4, SPATA19, AC087499.9, DUX4L34, AF228730.5, MRPL9P1, PSG10P, TAAR1, NXF4, TSEN2P1, KRT23, RP11-666A20.3, ATP6V0E1P3, CNPY1, DUXAP2, WNT6, TRAJ56, FKBP4P2, RP11-553L6.3, CH17-248H7.3,
FOXR2, RARRES2P10, RP4-775C13.3, SHOC1, SSX19P, RASL11B, DUX4L33, RP11-26C10.1, FTLP16, SPTB, CTD-2530H12.5, MUC16, AL133247.3, OR2V2, LOXL4, MRPL57P6, S100A3, RP11-107P7.1, RP11-93K22.7, KRTAP21-4P, RP11-21I4.2, GGTLC3, RP11-8L8.1, FAM43B, AC098828.3,
RP1-85D24.3, RP11-272M24.2, RP11-98L5.4, COX6CP15, CHST13, UPK2, CEACAMP8, ACTN1, KRT74, RP11-60C6.6, SP5, MAGEB6B, TRIM64FP, LAMTOR3P1, CST9, RP11-321E2.9, PAGE3, RP11-395C17.1, AC093826.1, AC131263.1, NATP, CT476828.21, CT476828.5, SLC48A1, YWHAE

Transcription factor: BHLHE23 (basic helix-loop-helix family member e23)
